FAT1 (Saccharomyces cerevisiae): relations recorded in curated interaction databases

FAT1 interacts with NUS1 (BioGRID) [PMID 10515935]; SSA2 (IntAct) [PMID 16429126, 19536198].